# ZNF711

Organism: Homo sapiens
Source: miEAA, miRTarBase mature

microRNAs (71):
- hsa-miR-543
- hsa-miR-19b-3p
- hsa-miR-218-5p
- hsa-miR-551b-5p
- hsa-miR-5701
- hsa-miR-5007-3p
- hsa-miR-548b-5p
- hsa-miR-548ap-5p
- hsa-miR-3157-5p
- hsa-miR-548i
- hsa-miR-301b-3p
- hsa-miR-130a-3p
- hsa-miR-615-3p
- hsa-miR-5692a
- hsa-miR-8054
- hsa-miR-548o-5p
- hsa-miR-6830-3p
- hsa-miR-6512-5p
- hsa-miR-297
- hsa-miR-548w
- hsa-miR-548d-5p
- hsa-miR-4803
- hsa-miR-548as-5p
- hsa-miR-132-3p
- hsa-miR-4295
- hsa-miR-511-5p
- hsa-miR-335-5p
- hsa-miR-548c-3p
- hsa-miR-5579-5p
- hsa-miR-151a-3p
- hsa-miR-548y
- hsa-miR-548am-5p
- hsa-miR-130b-3p
- hsa-miR-548av-5p
- hsa-miR-34a-3p
- hsa-miR-548ar-5p
- hsa-miR-548ab
- hsa-miR-548ay-5p
- hsa-miR-188-3p
- hsa-miR-548l
- hsa-miR-3149
- hsa-miR-548aq-5p
- hsa-miR-548ak
- hsa-miR-18a-5p
- hsa-miR-569
- hsa-miR-548c-5p
- hsa-miR-5590-3p
- hsa-miR-4691-3p
- hsa-miR-5700
- hsa-miR-3143
- hsa-miR-548a-5p
- hsa-miR-3140-3p
- hsa-miR-548h-5p
- hsa-miR-6847-3p
- hsa-miR-548j-5p
- hsa-miR-548au-5p
- hsa-miR-559
- hsa-miR-548bb-5p
- hsa-miR-301a-3p
- hsa-miR-548ad-5p
- hsa-miR-802
- hsa-miR-454-3p
- hsa-miR-212-3p
- hsa-miR-5680
- hsa-miR-4666b
- hsa-miR-675-3p
- hsa-miR-548ae-5p
- hsa-miR-548k
- hsa-miR-142-5p
- hsa-miR-3666
- hsa-miR-95-5p
